Organism: Homo sapiens
Source: Enrichr library GeDiPNet 2023
Set type: genes associated with a disease
Resource: http://gedipnet.bicnirrh.res.in/

Genes (208):
ABCA1 ABCG5 ABCG8 ABL1 ABO ACAD10 ACE ADAMTS7 ADAMTS9-AS2 ADTRP ALDH1A2 ALDH2 ALOX5 ANKS1A APOB APOE AR ASZ1 ATP2B1 ATXN2 BAZ1B BCAP29 BRAP BTD BTN2A2
BTN3A3 CABCOCO1 CACNB2 CARMIL1 CATSPER2P1 CCDC92 CD36 CDKAL1 CDKN2B-AS1 CELSR2 CERT1 CETP CFTR CHRDL1 CHRNA3 CHRNB4 CMAHP CMSS1 CNNM2 COL11A2 COL11A2P1 COL4A2 CR1L CSK CUX2
CX3CR1 CYP17A1 CYP21A2 DHFRP2 DIAPH3 DNAH11 DNAJC5B DNM2 DPEP2 DPEP3 DUS2 ESR2 FADS1 FADS2 FAM114A1 FHIT FILIP1L FLT1 FNDC1 FRMD5 FTO GABBR1 GABRB1 GALNT2 GALNT7
GCKR GCOM1 GLCCI1 GLT1D1 GPSM3 GRHL1 HCG17 HCG18 HCG9 HCP5 HECTD4 HHIPL1 HJV HLA-A HLA-DPA3 HLA-V HMGCR HNF1A HNF1A-AS1 HNF4A IGF2BP2 IL6R IRS1 ITPK1 ITPR3
JAZF1 JCAD KCNJ11 KCNQ1 KCTD10 KIAA0319 KIF12 KLHL29 LDLR LHFPL3 LINC00240 LINC01016 LINC01339 LINC02463 LIPA LIPC LIPC-AS1 LPA LPAL2 LPL MACO1 MAML3 MECOM MECOM-AS1 MIA3
MIR17HG MMP3 MORF4L1 MRAS MTHFD1L MTHFR MUCL3 MYL2 MYZAP NAA25 NLRC5 NOTCH2 NR1H3 NUTF2 PCIF1 PCSK9 PECAM1 PHACTR1 PLA2G7 PLAU PLCD3 PLCG1 PLEKHA7 PLPP3 POLK
POLR1H POLR1HASP POLR3B PON1 PPP1R12B PROCR RAD50 RNF130 RPH3A SCAND3 SCARB1 SEMA5B SFTA2 SH2B3 SIK3 SKIC2 SLC12A9 SLC17A3 SLC17A4 SLC22A1 SLC22A3 SLC30A3 SLC30A8 SLC39A8 SMAD3
SMARCA4 SMG6 SRRM4 STK32B SUGP1 SVEP1 TARID TCF21 TCF7L2 THADA TMEM231 TOMM40 TOMM5 TP53BP1 TRAFD1 TRIO TSBP1-AS1 TSPAN8 TTC39B TTC41P UBE2Q2P1 UBE2Z ULK4 VKORC1 WDR12
ZC3HC1 ZCCHC8 ZFHX3 ZNF165 ZNF831 ZPR1 ZSCAN16-AS1 ZSCAN31

Gene list: Coronary Heart Disease
